Organism: Xenopus tropicalis
Source: Gene Ontology annotations
Aspect: biological process
Evidence codes: ISS sequence or structural similarity

Genes annotated directly (1):
- snx33 (sorting nexin 33): acts upstream of or within, ISS

GO term: macropinocytosis
An endocytosis process that results in the uptake of liquid material by cells from their external environment by the 'ruffling' of the cell membrane to form heterogeneously sized intracellular vesicles called macropinosomes, which can be up to 5 micrometers in size.
Identifier: GO:0044351
Parent terms: is a pinocytosis
